# gamma DNA polymerase complex

Organism: Nakaseomyces glabratus CBS 138
Source: Gene Ontology annotations
Aspect: cellular component
Evidence codes: IEA electronic annotation

A DNA polymerase complex consisting of a large subunit, responsible for the catalytic activities, and a small accessory subunit. Functions in the replication and repair of mitochondrial DNA.

Genes annotated directly (1):
- CAGL0E05324g: part of, IEA

Identifier: GO:0005760
Parent terms: is a DNA polymerase complex; is a mitochondrial protein-containing complex; part of mitochondrial matrix
